PMC3187860__F1
Homo sapiens, Harmonizome dataset PFOCR Pathway Figure Associations 2023

Brain Arteriovenous Malformation Pathogenesis: A Response-to-Injury Paradigm (Pathway Figure Optical Character Recognition, )

Study: PMC3187860
Link: https://pfocr.wikipathways.org/figures/PMC3187860__F1.html
Set type: pathway

Genes (8):
ENG EPHB4 SMAD1 SMAD2 SMAD3 SMAD4 SMAD5 TGFBR2
